Organism: Mus musculus
Source: Enrichr library MGI Mammalian Phenotype 2017
Set type: genes associated with a phenotype

Genes (30):
Agtpbp1 Bbs4 Bmp4 Ccdc66 Clcn2 Cln8 Cpap Crb1 Crx Cx3cr1 Rho Elovl4 Gnptab Lca5 Lmo7 Mertk Ndp Nr2e1 Pde6g Pdgfb Prph2 Rd3 Rdh13 Rpgr Rras2
Rs1 Sod2 TP53BP2 Tub Ush2a

Gene list: MP:0003728 abnormal retinal photoreceptor layer morphology
